microRNA set: GO0000983 rna polymerase ii core promoter sequence specific dna binding transcription factor activity
Species: Homo sapiens
Database: miEAA, miRWalk GO mature

microRNAs (26):
hsa-let-7b-5p, hsa-let-7c-5p, hsa-miR-1-3p, hsa-miR-122-5p, hsa-miR-128-3p, hsa-miR-145-5p, hsa-miR-146a-5p, hsa-miR-148b-3p, hsa-miR-181a-5p, hsa-miR-18a-3p, hsa-miR-192-5p, hsa-miR-21-5p, hsa-miR-215-5p, hsa-miR-223-3p, hsa-miR-26b-5p, hsa-miR-30b-5p, hsa-miR-320a-3p, hsa-miR-324-3p, hsa-miR-331-3p, hsa-miR-335-5p, hsa-miR-34a-5p, hsa-miR-375-3p, hsa-miR-484, hsa-miR-615-3p, hsa-miR-92a-3p,
hsa-miR-93-3p
